# mannose metabolic process

Organism: Schizosaccharomyces pombe
Source: Gene Ontology annotations
Aspect: biological process
Evidence codes: IBA biological aspect of ancestor; IDA direct assay; IEA electronic annotation

The chemical reactions and pathways involving mannose, the aldohexose manno-hexose, the C-2 epimer of glucose. The D-(+)-form is widely distributed in mannans and hemicelluloses and is of major importance in the core oligosaccharide of N-linked oligosaccharides of glycoproteins.

Genes annotated directly (3):
- ams1 (alpha-mannosidase): involved in, IEA
- hxk1 (hexokinase 1): involved in, IDA PMID:9790975; IBA
- pmm1 (phosphomannomutase Pmm1): involved in, IBA

Identifier: GO:0006013
Synonyms: mannose metabolism
Parent terms: is a hexose metabolic process
